Organism: Homo sapiens
Source: miEAA, GO Annotations indirect mature

microRNAs (388):
hsa-miR-1-3p, hsa-miR-106a-5p, hsa-miR-106b-5p, hsa-miR-1197, hsa-miR-1203, hsa-miR-1227-5p, hsa-miR-122b-3p, hsa-miR-1237-3p, hsa-miR-124-3p, hsa-miR-1247-3p, hsa-miR-1252-5p, hsa-miR-1253, hsa-miR-125a-5p, hsa-miR-125b-5p, hsa-miR-1260b, hsa-miR-1262, hsa-miR-1264, hsa-miR-1266-5p, hsa-miR-1277-5p, hsa-miR-128-3p, hsa-miR-1281, hsa-miR-1294, hsa-miR-1296-3p, hsa-miR-1297, hsa-miR-1298-5p,
hsa-miR-1304-3p, hsa-miR-1304-5p, hsa-miR-130a-3p, hsa-miR-130b-3p, hsa-miR-1343-3p, hsa-miR-1343-5p, hsa-miR-135a-5p, hsa-miR-135b-5p, hsa-miR-139-3p, hsa-miR-144-3p, hsa-miR-144-5p, hsa-miR-145-5p, hsa-miR-1468-3p, hsa-miR-146a-5p, hsa-miR-148b-3p, hsa-miR-148b-5p, hsa-miR-1538, hsa-miR-154-5p, hsa-miR-155-5p, hsa-miR-16-5p, hsa-miR-17-5p, hsa-miR-181a-2-3p, hsa-miR-181a-5p, hsa-miR-182-5p, hsa-miR-183-3p,
hsa-miR-183-5p, hsa-miR-186-5p, hsa-miR-18a-5p, hsa-miR-1908-5p, hsa-miR-190a-3p, hsa-miR-192-5p, hsa-miR-1976, hsa-miR-199a-5p, hsa-miR-19a-3p, hsa-miR-19b-3p, hsa-miR-200a-3p, hsa-miR-203a-3p, hsa-miR-204-5p, hsa-miR-205-5p, hsa-miR-2052, hsa-miR-206, hsa-miR-208a-5p, hsa-miR-208b-5p, hsa-miR-20a-5p, hsa-miR-20b-5p, hsa-miR-21-3p, hsa-miR-211-3p, hsa-miR-211-5p, hsa-miR-216b-5p, hsa-miR-218-5p,
hsa-miR-221-3p, hsa-miR-222-3p, hsa-miR-223-5p, hsa-miR-224-5p, hsa-miR-2277-3p, hsa-miR-23a-3p, hsa-miR-23a-5p, hsa-miR-23b-3p, hsa-miR-23b-5p, hsa-miR-2467-3p, hsa-miR-25-3p, hsa-miR-26a-5p, hsa-miR-26b-5p, hsa-miR-27a-3p, hsa-miR-27b-3p, hsa-miR-299-3p, hsa-miR-29a-5p, hsa-miR-301a-3p, hsa-miR-301b-3p, hsa-miR-302a-5p, hsa-miR-302f, hsa-miR-30a-5p, hsa-miR-30b-5p, hsa-miR-30c-5p, hsa-miR-30d-5p,
hsa-miR-31-5p, hsa-miR-3117-3p, hsa-miR-3121-5p, hsa-miR-3133, hsa-miR-3140-3p, hsa-miR-3150a-3p, hsa-miR-3153, hsa-miR-3175, hsa-miR-3180, hsa-miR-3180-3p, hsa-miR-3192-3p, hsa-miR-3195, hsa-miR-3196, hsa-miR-32-5p, hsa-miR-324-5p, hsa-miR-329-5p, hsa-miR-335-5p, hsa-miR-342-3p, hsa-miR-34a-3p, hsa-miR-34a-5p, hsa-miR-34c-3p, hsa-miR-34c-5p, hsa-miR-3616-5p, hsa-miR-3622b-5p, hsa-miR-363-3p,
hsa-miR-3652, hsa-miR-3658, hsa-miR-3659, hsa-miR-3660, hsa-miR-3661, hsa-miR-3666, hsa-miR-367-3p, hsa-miR-3678-3p, hsa-miR-3686, hsa-miR-3689d, hsa-miR-3691-5p, hsa-miR-3692-3p, hsa-miR-371b-5p, hsa-miR-373-5p, hsa-miR-375-3p, hsa-miR-376b-5p, hsa-miR-376c-5p, hsa-miR-377-5p, hsa-miR-378a-3p, hsa-miR-381-3p, hsa-miR-3920, hsa-miR-3928-5p, hsa-miR-410-3p, hsa-miR-421, hsa-miR-4252,
hsa-miR-4259, hsa-miR-4260, hsa-miR-4265, hsa-miR-4266, hsa-miR-4270, hsa-miR-4277, hsa-miR-4279, hsa-miR-4293, hsa-miR-4295, hsa-miR-4296, hsa-miR-4302, hsa-miR-431-5p, hsa-miR-4316, hsa-miR-4322, hsa-miR-4326, hsa-miR-4430, hsa-miR-4436b-5p, hsa-miR-4441, hsa-miR-4452, hsa-miR-4465, hsa-miR-4477a, hsa-miR-4481, hsa-miR-4485-5p, hsa-miR-4493, hsa-miR-449a,
hsa-miR-449b-5p, hsa-miR-4505, hsa-miR-450b-3p, hsa-miR-4511, hsa-miR-4518, hsa-miR-4519, hsa-miR-452-5p, hsa-miR-4521, hsa-miR-4526, hsa-miR-4528, hsa-miR-4533, hsa-miR-454-3p, hsa-miR-455-3p, hsa-miR-4635, hsa-miR-4668-3p, hsa-miR-4668-5p, hsa-miR-4680-5p, hsa-miR-4691-5p, hsa-miR-4695-3p, hsa-miR-4701-3p, hsa-miR-4713-3p, hsa-miR-4722-3p, hsa-miR-4736, hsa-miR-4738-3p, hsa-miR-4742-3p,
hsa-miR-4745-3p, hsa-miR-4745-5p, hsa-miR-4746-3p, hsa-miR-4747-3p, hsa-miR-4747-5p, hsa-miR-4752, hsa-miR-4755-5p, hsa-miR-4762-3p, hsa-miR-4766-3p, hsa-miR-4772-3p, hsa-miR-4783-5p, hsa-miR-4799-5p, hsa-miR-483-3p, hsa-miR-491-5p, hsa-miR-499a-3p, hsa-miR-499b-3p, hsa-miR-5006-3p, hsa-miR-5007-5p, hsa-miR-5011-5p, hsa-miR-503-3p, hsa-miR-510-3p, hsa-miR-510-5p, hsa-miR-511-3p, hsa-miR-513a-5p, hsa-miR-5196-5p,
hsa-miR-519a-3p, hsa-miR-519b-3p, hsa-miR-519c-3p, hsa-miR-519d-3p, hsa-miR-526b-3p, hsa-miR-548a-3p, hsa-miR-548a-5p, hsa-miR-548ab, hsa-miR-548ad-5p, hsa-miR-548ae-5p, hsa-miR-548aj-5p, hsa-miR-548ak, hsa-miR-548am-5p, hsa-miR-548ap-5p, hsa-miR-548aq-5p, hsa-miR-548ar-5p, hsa-miR-548as-5p, hsa-miR-548au-3p, hsa-miR-548au-5p, hsa-miR-548av-5p, hsa-miR-548aw, hsa-miR-548ay-5p, hsa-miR-548az-5p, hsa-miR-548b-5p, hsa-miR-548bb-5p,
hsa-miR-548c-3p, hsa-miR-548c-5p, hsa-miR-548d-5p, hsa-miR-548f-5p, hsa-miR-548g-5p, hsa-miR-548h-5p, hsa-miR-548i, hsa-miR-548j-5p, hsa-miR-548k, hsa-miR-548l, hsa-miR-548n, hsa-miR-548o-5p, hsa-miR-548p, hsa-miR-548t-5p, hsa-miR-548w, hsa-miR-548x-5p, hsa-miR-548y, hsa-miR-551b-5p, hsa-miR-555, hsa-miR-5582-3p, hsa-miR-5584-5p, hsa-miR-5585-3p, hsa-miR-5589-5p, hsa-miR-559, hsa-miR-5690,
hsa-miR-5692a, hsa-miR-5701, hsa-miR-571, hsa-miR-573, hsa-miR-574-3p, hsa-miR-574-5p, hsa-miR-5787, hsa-miR-580-3p, hsa-miR-583, hsa-miR-587, hsa-miR-595, hsa-miR-6072, hsa-miR-6079, hsa-miR-6081, hsa-miR-6086, hsa-miR-6126, hsa-miR-6134, hsa-miR-615-3p, hsa-miR-615-5p, hsa-miR-616-3p, hsa-miR-616-5p, hsa-miR-619-5p, hsa-miR-623, hsa-miR-631, hsa-miR-636,
hsa-miR-638, hsa-miR-648, hsa-miR-6499-3p, hsa-miR-6506-5p, hsa-miR-6509-3p, hsa-miR-651-5p, hsa-miR-6512-5p, hsa-miR-6513-3p, hsa-miR-655-5p, hsa-miR-656-3p, hsa-miR-657, hsa-miR-660-3p, hsa-miR-663a, hsa-miR-670-3p, hsa-miR-6715a-3p, hsa-miR-6715b-3p, hsa-miR-6721-5p, hsa-miR-6727-3p, hsa-miR-6731-3p, hsa-miR-6733-5p, hsa-miR-6736-3p, hsa-miR-6736-5p, hsa-miR-6739-5p, hsa-miR-6742-3p, hsa-miR-6747-3p,
hsa-miR-675-3p, hsa-miR-6750-5p, hsa-miR-6754-5p, hsa-miR-6760-5p, hsa-miR-6763-5p, hsa-miR-6770-5p, hsa-miR-6773-3p, hsa-miR-6776-5p, hsa-miR-6783-3p, hsa-miR-6787-3p, hsa-miR-6787-5p, hsa-miR-6789-3p, hsa-miR-6791-3p, hsa-miR-6792-3p, hsa-miR-6802-3p, hsa-miR-6804-5p, hsa-miR-6806-3p, hsa-miR-6816-3p, hsa-miR-6816-5p, hsa-miR-6820-5p, hsa-miR-6822-5p, hsa-miR-6825-5p, hsa-miR-6829-3p, hsa-miR-6832-3p, hsa-miR-6833-5p,
hsa-miR-6842-3p, hsa-miR-6851-5p, hsa-miR-6852-5p, hsa-miR-6867-5p, hsa-miR-6874-3p, hsa-miR-6879-3p, hsa-miR-6880-5p, hsa-miR-6881-3p, hsa-miR-6881-5p, hsa-miR-6888-5p, hsa-miR-6889-3p, hsa-miR-6890-3p, hsa-miR-6891-3p, hsa-miR-7114-5p, hsa-miR-765, hsa-miR-766-5p, hsa-miR-769-3p, hsa-miR-769-5p, hsa-miR-7847-3p, hsa-miR-7854-3p, hsa-miR-7856-5p, hsa-miR-8054, hsa-miR-8055, hsa-miR-8056, hsa-miR-8062,
hsa-miR-8076, hsa-miR-8080, hsa-miR-8485, hsa-miR-877-3p, hsa-miR-885-3p, hsa-miR-888-5p, hsa-miR-889-5p, hsa-miR-92a-3p, hsa-miR-92b-3p, hsa-miR-93-5p, hsa-miR-933, hsa-miR-939-5p, hsa-miR-9500

microRNA set: cardiac conduction system development (GO:0003161)
